Organism: Homo sapiens
Source: Harmonizome dataset HuBMAP ASCT+B Annotations
Set type: cell type
Association: gene-cell type associations from curated genetic association studies
Measurement: association by various assays and literature curation

Genes (11):
A2M AQP1 BCAM IFI27 NPDC1 PECAM1 PLVAP RAMP2 RNASE1 SPARCL1 TM4SF1

Set: Thoracic thymus_CT1_blood endothelial cell
Link: http://purl.obolibrary.org/obo/CL_0000071
